Gene list: EFTUD2
Species: Homo sapiens
Database: Enrichr library huMAP
Set type: proteins that physically interact with the named protein or belong to its complex
Resource: http://proteincomplexes.org/

Genes (27):
- ACIN1 (apoptotic chromatin condensation inducer 1)
- AQR (aquarius intron-binding spliceosomal factor)
- CD2BP2 (CD2 cytoplasmic tail binding protein 2)
- CDC73 (cell division cycle 73)
- DDX17 (DEAD-box helicase 17)
- DDX23 (DEAD-box helicase 23)
- EIF2S2 (eukaryotic translation initiation factor 2 subunit beta)
- PRPF19 (pre-mRNA processing factor 19)
- PRPF31 (pre-mRNA processing factor 31)
- PRPF40A (pre-mRNA processing factor 40A)
- PRPF6 (pre-mRNA processing factor 6)
- PRPF8 (pre-mRNA processing factor 8)
- PSIP1 (PC4 and SRSF1 interacting protein 1)
- RBM39 (RNA binding motif protein 39)
- SART1 (spliceosome associated factor 1, recruiter of U4/U6.U5 tri-snRNP)
- SF3A1 (splicing factor 3a subunit 1)
- SF3A3 (splicing factor 3a subunit 3)
- SF3B2 (splicing factor 3b subunit 2)
- SNRPD1 (small nuclear ribonucleoprotein D1 polypeptide)
- SRRM2 (serine/arginine repetitive matrix 2)
- SRSF11 (serine and arginine rich splicing factor 11)
- SRSF4 (serine and arginine rich splicing factor 4)
- SRSF6 (serine and arginine rich splicing factor 6)
- SRSF7 (serine and arginine rich splicing factor 7)
- THOC2 (THO complex subunit 2)
- U2SURP (U2 snRNP associated SURP domain containing)
- WBP11 (WW domain binding protein 11)
